Gene set: GOBP_NEGATIVE_REGULATION_OF_POTASSIUM_ION_TRANSPORT
Species: Homo sapiens
Database: MSigDB 2026.2.Hs, GO biological process
Description: negative regulation of potassium ion transport
Exact source: GO:0043267

Members (29):
KCNE2, MIR29B1, NEDD4L, CAV3, KCNE5, MIR103A1, HTR2A, BIN1, KCNQ1, MIR30D, KCNH2, ATF4, HCRT, NOS1, ADAM23, MIR212, PTK2B, RGS4, KCNE1, LGI1, MIR26A1, ANK3, WWP2, CAV1, KCNRG,
CASQ2, KCNE3, ACTN2, NEDD4
